Gene set: NCI-H23
Species: Homo sapiens
Database: Enrichr library DepMap WG CRISPR Screens Sanger CellLines 2019
Set type: genes whose CRISPR knockout reduces the fitness of a cancer cell line
Resource: https://depmap.org/

Genes (679):
FIS1, PFDN1, WDR7, CENPT, DHX30, NUDT16L1, COIL, TYMS, MIX23, NFRKB, H2AB1, MRPL38, TSEN2, KCNJ9, INTS13, GLE1, TKT, MCL1, FAM168A, RNF4, PTPA, PHIP, ALG10B, RFK, LIAS,
ZNF141, ARMC5, MRPS12, SRPRB, KRTAP5-3, H2AC18, DMAC1, NDUFB10, STARD7, TMEM242, PRPS2, ULBP2, ITPK1, PMVK, WDR26, MTG2, PRAC1, ARPC3, CMC1, ESCO2, PA2G4, NOTCH2NLA, PTBP1, EAPP, ACTR8,
NDUFS5, DDTL, FUBP1, EIF4G1, HBS1L, RNF7, RTN4IP1, NAA30, NDOR1, ANKRD36, XAGE3, PPP1R14B, PRDX3, BMPR1A, TAF2, PNISR, WDR46, EIF2B1, MRPS16, MRPL14, NDUFV1, OSTC, ELOF1, MPHOSPH8, CSNK2A3,
DNLZ, HSPD1, STAG2, UBE2S, FXN, GTF3C4, CDS2, BRAT1, CACYBP, STT3A, TSLIG2, TLK2, MOCS3, WDR24, POU2F1, USP8, SERBP1, NOLC1, CCDC12, SLC19A2, ATP5F1B, PSMD8, C1orf52, BCS1L, CYB5R4,
COQ4, UQCRQ, MYL12A, KRT18, CHCHD2, LDB1, HMGN2, MT1B, VPS52, MPV17L2, UQCRC2, TFB1M, KPNA4, EIF4G2, CRLS1, TIPARP, MOB4, ATAD1, HSP90B1, CYCS, ARL6IP1, ZNF705D, ENO1, SEC61B, EEF1G,
G6PD, PERP, MRPS25, MCAT, OGA, LIMS4, MCTS1, FDXR, NDUFAF3, DSCC1, ZNHIT6, GTF3C5, RBM48, SNRPC, HSP90AB1, ORC3, DPY30, AURKAIP1, ASH2L, RPIA, INTS12, MRPL28, AGR2, IGF1R, STIP1,
RFPL4AL1, FAM25A, EBI3, LRRC75B, GTF3C3, LGALS9C, KIAA1143, TIMM50, MLST8, ARL4A, CTDNEP1, NOMO1, NDUFB8, MRPL16, PRDX1, VDAC2, ZNF593, TUFM, LAGE3, FAM204A, DYNLL1, MEI4, JMJD8, SOD2, PIGC,
WDR74, EIF4B, SLC25A38, PDCL3, NFKBIA, SLC35B2, C3orf38, IDI1, CDK5R2, PLAC9, ATP5MGL, PRADC1, REV1, RAB1A, TOMM20, MRPS5, STEAP1, DNAJA1, TIMCC, H3-3B, HAPLN2, CELSR2, PAF1, HSP90AA1, MRPL44,
C12orf75, NDUFS3, OAZ1, CKAP2, AHR, IGLON5, TRIM73, TMSB15A, MRPL45, GOT2, BTBD7, UPK3BL1, NAE1, SDHAF1, NGRN, NUDT8, IGFBP7, MRPL46, ORC5, MRPS11, METTL17, BIRC2, H2BC12, AK4, ATP6V0E2,
RAD51D, SCAND1, MYO1G, GAPDH, TRPM7, BAK1, BORA, TIMM29, SARS2, TAF5, ATP5PB, MRPS22, NDUFA3, COX4I1, NFYB, ACTR1A, H2BC26, NDUFB4, LIMD2, CASTOR1, MED29, CHTOP, DSTN, RAB34, MRPS26,
EPM2AIP1, GCAT, SLC6A8, SOFU1, TMEM14B, EFNA3, TEKT4, ARFRP1, PTP4A2, PROCA1, PFN1, TLCD1, OSBP, METTL15, REST, MSTO1, TMEM50B, UBIAD1, NMT1, COXFA4, RWDD4, VEZT, PITRM1, ZC3H11A, CS,
PPIH, PPHLN1, SEL1L, CMC2, BTF3, RPL36AL, KIF20A, PNKP, TTC4, SLIRP, MAP3K11, PRB1, PIN4, SSBP3, MBTD1, PRCC, CFAP20, FARS2, MARS2, CCS, TEFM, CCDC6, ISCA2, NDUFB7, CTU2,
GABPB1, CEP192, MRPS35, AARS2, SNRPA, ETFRF1, CSTF1, PLEKHM1, BTAF1, PRDX4, CCNB1, MRPL17, CIP2A, MRPL54, PPP1CA, RFPL4A, CEP290, CDIPT, DOHH, CBX3, MRPS33, MRPS23, PYURF, GFM1, LEO1,
ANP32E, DAGLB, YY1, SSX3, ISCA1, CD3D, XRCC3, PRKRIP1, CFL1, TFAM, ATP5MC2, UBE2D4, KDELR2, HUS1, LARP4, HSPA13, YPEL1, ATMIN, MRPL55, DDX11, CCDC174, SUGT1, ACIN1, TGIF1, SREK1IP1,
TFAP4, MRPS2, SPNS1, AP1S2, SYT15, POU5F1, POU5F1B, NDUFC2, EPOP, TDG, TRA2A, HSCB, MRPS34, NDUFS2, SINHCAF, SMG7, HIKESHI, IGFBP1, NADK2, PDE12, VPS37A, MRPL39, ADH5, KRTAP9-6, ITGAV,
ATP5PO, H2AX, TTF1, INS, MRPL49, ZMAT5, RTCB, PRRC2A, SRSF6, MBTPS1, MRPS18C, CCDC90B, TIMM22, PPP1R15B, DDX43, MICOS10, NDUFB6, PLA2G12A, ZFC3H1, NDUFS1, POLQ, MRGBP, CHCHD3, PDCD6IP, VOPP1,
CRIPTO, SRP14, AMD1, WAC, NIT2, KRTAP5-5, APRT, NDUFAF4, BRD8, FOXM1, NFATC2IP, ARHGAP11B, MRPS24, GCN1, NME1-NME2, XPOT, TPRA1, ARL1, GPI, PHLDA2, TFDP1, HSBP1, COX16, PELO, ATXN2L,
BRCA2, BTF3L4, PPIL1, MRPL43, CCAR1, INO80B, ELL2, DNM1L, ATP5MC1, LYPLA1, SSBP1, KRTCAP2, ST3GAL1, EMC3, AIRIM, MBTPS2, GLRX5, ANLN, LGALS9, TXK, PKIG, SUPT7L, EEF2KMT, BLZF1, PAQR4,
RFWD3, PRB4, MRPL40, DDX3X, NDUFAF1, RUMY4, MS4A15, SASS6, C9orf78, ZNF574, HNRNPA2B1, CDK4, MRPS28, FADD, SLC25A5, PRP4K, MRPL4, MTPAP, SCO2, DDX51, GATB, ACTB, ATP5F1C, FDX1, CDK2,
TAF1D, SRF, USP36, LSM10, KATNB1, DLST, GTF2H3, TBL1XR1, TRA2B, DDX28, MRPS30, FBLIM1, HIRA, FGFR1OP2, AHCY, LUC7L2, EIF4EBP2, RPN1, CLASRP, PSMC5, EIF3H, WBP1, XRCC2, DEFB103B, SYNCRIP,
FANCM, LTAP1, CEND1, HMGB3, MED26, PARL, NDUFA8, CAND1, MZT2A, MRPL50, RPL26L1, SUZ12, NSMCE4A, COX7A2, ADAT3, SNAPIN, GPX4, H2BC17, SARNP, GTPBP8, TMEM230, SUMO1, MIS18BP1, CIAO2A, HNRNPA1,
SMS, BGLAP, NUP188, MTFMT, CDCA5, PDZD11, TBCE, PTMS, WDR73, MCCD1, RPN2, HEXIM1, WDR83, MRPL53, CENATAC, NOC4L, FNBP4, NUP58, MCMBP, SULT1A1, RPUSD4, MRPL41, MRPL10, AQP10, C7orf25,
UCHL5, YWHAZ, HNRNPF, YPEL5, UBA6, GTF2H2, ERCC6-PGBD3, GOLGA8M, RANBP1, OIP5, ATP5PF, C11orf91, PTPMT1, ARHGAP11A, TSPAN31, LLPH, DMAC2, RNF8, NACA, MRPL11, SUPT4H1, COX6B1, CEP55, MRPL37, NAA38,
UQCRH, ABHD17A, BPTF, POLR1E, SEC63, DNAJC11, SDHAF2, KRTAP19-6, UBE3D, TMEM258, MRPL35, HAP1, DNAJC9, EMC4, PPIE, TAF13, NHLRC2, UTP23, CTAG1B, GABARAP, NDUFA13, ALG13, H2AC25, HIGD1A, HIGD2A,
VPS13D, ASF1B, BRD2, ZFAND5, PEX19, MRPS27, AP3M1, TOMM70, SCAP, WDR55, TXNRD1, RHOC, POLR1D, NSUN4, NDUFA11, NELFA, TACC3, NASP, SELENOW, NOP53, UQCRC1, POM121, RNF168, PSPC1, NDUFB1,
MMGT1, NFKBIE, PDCD5, FASTKD2, CNOT1, RTRAF, CCDC86, PDSS1, PGS1, KLF16, ZNHIT3, MORF4L2, NUDCD3, PPP1R1A, H2AZ1, ISY1-RAB43, ALG10, CDK2AP2, NDUFA6, PRAMEF22, TRIM49, DPCD, RHOT1, HEPN1, SDHD,
TSEN34, KRAS, RCC1L, PIGH, COX20, CYC1, BCL9, NAA25, GFER, PIGY, EMC7, GEMIN2, RAD9A, OLA1, MRPL27, CCNL1, UBA3, IDH3A, TXNDC9, BDP1, SCG5, MAP1LC3B, MAPK6, ZC3H13, FBXO42,
ANXA2R, ZNF544, LSM14A, METAP1
